Organism: Candida tropicalis MYA-3404
Source: Gene Ontology annotations
Aspect: molecular function
Evidence codes: IEA electronic annotation

Genes annotated directly (1):
- DOT1: enables, IEA

GO term: histone H3K79 methyltransferase activity
Catalysis of the reaction: S-adenosyl-L-methionine + histone H3 L-lysine (position 79) = S-adenosyl-L-homocysteine + histone H3 N6-methyl-L-lysine (position 79). This reaction is the addition of a methyl group to the lysine residue at position 79 of the histone H3 protein.
Identifier: GO:0031151
Synonyms: histone H3K79 methylase activity; histone lysine N-methyltransferase activity (H3-K79 specific); histone methylase activity (H3-K79 specific); histone methyltransferase activity (H3-K79 specific); histone-H3K79 methyltransferase activity
Parent terms: is a protein-lysine N-methyltransferase activity; is a histone H3 methyltransferase activity
